nucleotide-excision repair factor 1 complex
Dictyostelium discoideum, Gene Ontology annotations

One of several protein complexes involved in nucleotide-excision repair; possesses DNA damage recognition and endodeoxynuclease activities. In S. cerevisiae, it is composed of Rad1p, Rad10p, and Rad14p; in human the subunits are ERCC4/XPF, ERCC1 and XPA, respectively.

Identifier: GO:0000110
Synonyms: NEF1 complex; XPA-ERCC1-ERCC4 complex
Parent terms: is a nucleotide-excision repair complex
Aspect: cellular component
Evidence codes: IBA biological aspect of ancestor; ISS sequence or structural similarity

Genes annotated directly (2):
- ercc4 (DNA excision repair protein 4): part of, ISS; IBA
- ercc1 (DNA excision repair protein 1): part of, ISS; IBA
